# striated muscle myosin thick filament assembly

Organism: Caenorhabditis elegans
Source: Gene Ontology annotations
Aspect: biological process
Evidence codes: IGI genetic interaction; IMP mutant phenotype

The aggregation, arrangement and bonding together of proteins to form the myosin-based thick filaments of myofibrils in striated muscle.

Genes annotated directly (6):
- cul-3 (Cullin family profile domain-containing protein;Cullin neddylation domain-containing protein;Cullin-3): involved in, IMP PMID:22621901
- mei-1 (Meiotic spindle formation protein mei-1): involved in, IMP PMID:22621901
- mel-26 (Protein maternal effect lethal 26;Protein roadkill): involved in, IMP PMID:22621901
- unc-82 (Protein kinase domain-containing protein): involved in, IMP PMID:19901071
- unc-89 (Muscle M-line assembly protein unc-89): involved in, IMP PMID:22621901
- unc-96 (CRE-UNC-96 protein): involved in, IGI with unc-15 PMID:16790495; IMP PMID:16790495

Further genes annotated to more specific terms (3):
unc-54, rho-1, unc-15

Identifier: GO:0071688
Parent terms: is a cellular component assembly involved in morphogenesis; is a myosin filament assembly; part of myofibril assembly
Child terms with annotated genes: skeletal muscle myosin thick filament assembly (4)
